Organism: Homo sapiens
Source: Enrichr library Rummagene signatures
Set type: gene sets mined from supplementary tables of open-access papers
Resource: https://rummagene.com/

Labelled down (244):
ACTB, ACTN1, ACTR3, ADAR, ALB, ANXA1, ANXA2, ANXA2P2, ARHGEF2, ARPC3, ATP5F1B, ATP5PB, ATP5PO, CAD, CAMK2D, CAPN2, CCAR2, CFL1, CHAMP1, CHCHD3, CHTOP, CKAP4, CLU, CPNE1, CRYAB,
CSRP2, CTNNB1, DDX1, DDX17, DDX39B, DDX3X, DDX5, DES, DHCR7, DHX15, DHX9, DLD, DLST, DNAJA3, EEF1A1, EEF1A1P5, EEF1G, EEF2, EFTUD2, EIF2AK2, EIF4A3, ELAVL1, EMD, ENO1, EZR,
FBL, FLII, FLNA, FUBP3, FXR1, GAPDH, GATAD2A, GET3, GLYR1, GNAS, H1-3, H2AC18, H2AC19, H2AX, H2AZ1, H2BC11, H2BC13, HADH, HMGA1, HNRNPA0, HNRNPA1, HNRNPA1L2, HNRNPA1L3, HNRNPA2B1, HNRNPA3,
HNRNPC, HNRNPCL1, HNRNPCL2, HNRNPCL4, HNRNPD, HNRNPF, HNRNPH1, HNRNPH2, HNRNPH3, HNRNPK, HNRNPL, HNRNPM, HNRNPR, HNRNPU, HNRNPUL1, HNRNPUL2, HSP90AA1, HSP90AA4P, HSP90AB1, HSP90AB3P, HSP90B1, HSP90B2P, HSPA5, HSPA8, HSPB1,
IGF2BP2, IGF2BP3, ILF2, ITPA, KHDRBS1, KMT2A, KRT1, KRT9, LBR, LMNA, LMNB1, LMNB2, MACROH2A1, MATR3, MCM5, MCM7, MSI1, MTCH2, MVP, MYH10, MYH9, MYO6, MYOF, NDUFA13, NES,
NOL6, NONO, NPM1, NUCLEOLIN, NUMA1, NUP107, NUP155, NUP205, NUP85, NUP93, OPA1, PALLD, PCBP2, PDHB, PDLIM4, PHB2, PKM, POLR2A, POLR2B, POLR2C, POLR2E, POLR2H, POLR2J, POLR2J2, POLR2J3,
POLR2L, PPIA, PPP2R1A, PRDX1, PRKDC, PRPF6, PRPF8, PSMC1, PSMC4, PSMC5, PSMC6, PSMD2, PSMD3, PTBP1, PTPRF, RAB2A, RACK1, RAN, RANBP2, RBM45, RBMX, RPL11, RPL13, RPL13A, RPL15,
RPL17, RPL18, RPL19, RPL23, RPL3, RPL30, RPL4, RPL5, RPL7A, RPL9, RPS10, RPS11, RPS14, RPS16, RPS18, RPS2, RPS20, RPS23, RPS24, RPS29, RPS3, RPS3A, RPS6, RPS7, RPS8,
RPS9, RPSA, RPSA2, RTCB, RUVBL1, S100A1, SAMHD1, SCCPDH, SCRIB, SEPTIN2, SERBP1, SF3A2, SFPQ, SHMT2, SLC25A11, SLC25A5, SRSF4, SRSF7, SRSF8, STAT3, SUN1, SUN2, SVIL, SYNCRIP, SYNM,
TARDBP, TECR, TMEM33, TMPO, TRIM47, TSLIG3B, TUBA1A, TUBB, TUBB2A, TUBB2B, TUBB3, TUBB4B, TUBB6, VDAC1, VDAC2, VIM, XRCC5, XRCC6, YWHAE

Gene set: PMC10042811-41467 2023 37398 MOESM6 ESM.xlsx-SVIL Pull down-Unnamed 6
Study: PMC10042811
